Organism: Xenopus laevis
Source: Gene Ontology annotations
Aspect: molecular function
Evidence codes: IEA electronic annotation

Genes annotated directly (2):
- lcmt1.L: enables, IEA
- lcmt1.S: enables, IEA

GO term: protein C-terminal leucine carboxyl O-methyltransferase activity
Catalysis of the reaction: S-adenosyl-L-methionine + [protein]-L-leucine = S-adenosyl-L-homocysteine + [protein]-L-leucine methyl ester. This modification occurs only at the oxygen atoms of the free alpha carboxyl group of a leucine residue at the C-terminus of the protein.
Identifier: GO:0018423
Synonyms: protein-leucine O-methyltransferase activity
Parent terms: is a protein C-terminal carboxyl O-methyltransferase activity; is a S-adenosylmethionine-dependent methyltransferase activity
